Organism: Homo sapiens
Source: miEAA, NPInter precursor

microRNAs (1):
hsa-mir-26a-1

microRNA set: SDCBP
